# serine/threonine protein kinase complex (GO:1902554)

Organism: Caenorhabditis elegans
Source: WormEnrichr library GO Cellular Component AutoRIF Predicted zscore
Set type: genes predicted for the term from their co-expression with genes already linked to it

Genes (200):
aat-3, aex-3, amt-3, anoh-2, arcp-1, arrd-4, arrd-6, B0198.3, bris-1, bug-1, C24A8.6, C29H12.6, C35E7.4, cam-1, camt-1, cbp-1, cfi-1, chd-7, che-12, che-3, ckk-1, ckr-2, cls-3, cmk-1, coh-1,
cpna-5, daf-1, daf-19, daf-2, daf-3, daf-4, daf-5, dgk-3, DH11.5, din-1, dip-2, dkf-2, dop-5, dpy-21, dyn-1, egl-2, egl-27, egl-30, elks-1, F10E7.9, F26F12.3, F28C1.3, F28E10.1, F53C3.5, F54C8.6,
fmil-1, fnip-2, frm-7, frm-8, gar-2, gbb-1, gei-8, gfrl-1, gogo-1, gpa-7, gpb-1, gpcp-1, gpr-158, grk-1, hda-4, hmr-1, ilcr-1, jac-1, jip-1, jnk-1, K02A6.3, K05F1.6, K09F5.6, K10C3.4, kpc-1,
lat-1, ldb-1, let-526, lgc-39, lin-14, lin-59, lst-6, M02E1.1, M03C11.1, mab-20, madd-2, magi-1, mapk-15, mfsd-6, mgl-3, mig-38, miz-1, mnk-1, mpz-1, mtm-3, myrf-2, nca-2, ncam-1, ncx-4, nhl-2,
nhl-3, nhr-1, nhr-20, nhr-4, nhr-71, nhr-88, nlr-1, nrx-1, nsy-1, olrn-1, osm-1, pac-1, pde-1, pde-3, pis-1, pkc-1, plc-1, plx-1, plx-2, pqn-41, pqn-65, pqn-87, ptl-1, ptp-1, ptp-3,
qui-1, R04E5.8, rbc-1, rbf-1, rga-6, rgs-1, rgs-6, rpi-2, rpm-1, sax-7, scd-1, sea-2, ser-3, set-16, shw-1, sipa-1, sma-9, snx-27, sol-1, sor-1, spc-1, ssl-1, sup-37, sur-2, syd-1,
syg-1, T04C9.1, T28B11.1, tbc-8, ten-1, toe-4, tol-1, trk-1, trp-2, trpp-9, tub-2, twk-2, unc-10, unc-103, unc-14, unc-16, unc-2, unc-26, unc-33, unc-34, unc-40, unc-41, unc-44, unc-51, unc-53,
unc-70, unc-73, unc-79, unc-80, vab-1, vab-15, vab-3, vps-50, W03G11.4, wdfy-3, wnk-1, Y39G10AR.11, Y43F8C.3, Y50D7A.8, Y53F4B.12, Y54G2A.26, Y64G10A.7, Y73F8A.5, Y97E10AR.1, zag-1, zfh-2, zfp-1, ZK1307.7, ZK287.1, zoo-1
